TSPAN14 (Homo sapiens): relations recorded in curated interaction databases

TSPAN14 interacts with ADAM10 (IntAct/BioGRID) [PMID 23091066, 26686862]; ATP13A2 (IntAct/BioGRID) [PMID 22645275]; ATP2B2 (BioGRID) [PMID 33961781]; BCAM (IntAct) [PMID 26686862]; CANX (BioGRID) [PMID 35271311]; CD151 (IntAct) [PMID 26686862]; CD81 (IntAct) [PMID 32900848]; CD9 (IntAct) [PMID 23289620, 26686862]; ELAVL1 (BioGRID) [PMID 19322201]; EZH2 (BioGRID) [PMID 36517590]; HNF4A (BIND) [PMID 14988562]; IGSF3 (IntAct) [PMID 26686862]; ITGA2 (IntAct) [PMID 26686862]; ITGA3 (IntAct) [PMID 26686862]; PIK3CA (IntAct/BioGRID) [PMID 26496610]; PTGFRN (IntAct) [PMID 26686862]; TFRC (IntAct) [PMID 26686862]; TSPAN15 (IntAct) [PMID 26686862]; TSPAN5 (IntAct) [PMID 26686862].